Compound: GABAPENTIN
Species: Homo sapiens
Database: Probes & Drugs

Targets (36):
- CACNG6 (calcium voltage-gated channel auxiliary subunit gamma 6): modulator; drug target
- CACNG8 (calcium voltage-gated channel auxiliary subunit gamma 8): modulator; drug target
- CACNB2 (calcium voltage-gated channel auxiliary subunit beta 2): modulator; drug target
- CACNG2 (calcium voltage-gated channel auxiliary subunit gamma 2): modulator; drug target
- CACNB1 (calcium voltage-gated channel auxiliary subunit beta 1): modulator; drug target
- CACNG4 (calcium voltage-gated channel auxiliary subunit gamma 4): modulator; drug target
- KCNQ3 (potassium voltage-gated channel subfamily Q member 3): activator; biochemical pActivity 8.28
- CACNA1I (calcium voltage-gated channel subunit alpha1 I): modulator; drug target
- CACNA1H (calcium voltage-gated channel subunit alpha1 H): modulator; drug target
- CACNA1G (calcium voltage-gated channel subunit alpha1 G): modulator; drug target
- CACNA2D1 (calcium voltage-gated channel auxiliary subunit alpha2delta 1): inhibitor; biochemical pActivity 7.57
- CACNB3 (calcium voltage-gated channel auxiliary subunit beta 3): modulator; drug target
- CACNA1A (calcium voltage-gated channel subunit alpha1 A): modulator; drug target
- GABBR1 (gamma-aminobutyric acid type B receptor subunit 1): antagonist
- CYP1A2 (cytochrome P450 family 1 subfamily A member 2): biochemical pActivity 4.4
- CACNA2D2 (calcium voltage-gated channel auxiliary subunit alpha2delta 2): modulator; drug target
- CACNA1E (calcium voltage-gated channel subunit alpha1 E): modulator; drug target
- CACNB4 (calcium voltage-gated channel auxiliary subunit beta 4): modulator; drug target
- CACNA1F (calcium voltage-gated channel subunit alpha1 F): modulator; drug target
- CACNA1D (calcium voltage-gated channel subunit alpha1 D): modulator; drug target
- KCNQ5 (potassium voltage-gated channel subfamily Q member 5): activator; biochemical pActivity 8.72
- USP2 (ubiquitin specific peptidase 2): biochemical pActivity 4.83
- CACNG1 (calcium voltage-gated channel auxiliary subunit gamma 1): modulator; drug target
- ADORA1 (adenosine A1 receptor): agonist
- CACNG3 (calcium voltage-gated channel auxiliary subunit gamma 3): modulator; drug target
- GABBR2 (gamma-aminobutyric acid type B receptor subunit 2): antagonist
- CACNA1C (calcium voltage-gated channel subunit alpha1 C): modulator; drug target
- LMNA (lamin A/C): biochemical pActivity 4.85
- TSHR (thyroid stimulating hormone receptor): biochemical pActivity 4.8
- CACNG7 (calcium voltage-gated channel auxiliary subunit gamma 7): modulator; drug target
- CACNA1S (calcium voltage-gated channel subunit alpha1 S): modulator; drug target
- TGR: biochemical pActivity 4.05
- CACNA2D4 (calcium voltage-gated channel auxiliary subunit alpha2delta 4): modulator; drug target
- CACNA2D3 (calcium voltage-gated channel auxiliary subunit alpha2delta 3): modulator; drug target
- CACNG5 (calcium voltage-gated channel auxiliary subunit gamma 5): modulator; drug target
- CACNA1B (calcium voltage-gated channel subunit alpha1 B): modulator; drug target
